Gene set: fgfrl1
Species: Homo sapiens
Database: Harmonizome dataset GeneRIF Biological Term Annotations
Description: fibroblast growth factor receptor-like 1. The protein encoded by this gene is a member of the fibroblast growth factor receptor (FGFR) family, where amino acid sequence is highly conserved between members and throughout evolution. FGFR family members differ from one another in their ligand affinities and tissue distribution. A full-length representative protein would consist of an extracellular region, composed of three immunoglobulin-like domains, a single hydrophobic membrane-spanning segment and a cytoplasmic tyrosine kinase domain. The extracellular portion of the protein interacts with fibroblast growth factors, setting in motion a cascade of downstream signals, ultimately influencing mitogenesis and differentiation. A marked difference between this gene product and the other family members is its lack of a cytoplasmic tyrosine kinase domain. The result is a transmembrane receptor that could interact with other family members and potentially inhibit signaling. Multiple alternatively spliced transcript variants encoding the same isoform have been found for this gene. [provided by RefSeq, Jul 2008] (NCBI Entrez Gene Database, 53834)
Set type: biological term
Association: gene-biological term associations from literature-supported statements describing functions of genes
Measurement: association by literature curation

Genes (2):
FGFRL1, SPRED1
